Organism: Homo sapiens
Source: DGIdb

Targets (5):
- ALOX5 (arachidonate 5-lipoxygenase): TEND, TdgClinicalTrial
- COX8A (cytochrome c oxidase subunit 8A): TTD
- PTGS1 (prostaglandin-endoperoxide synthase 1): inhibitor; GuideToPharmacology, TEND, TdgClinicalTrial
- PTGS2 (prostaglandin-endoperoxide synthase 2): inhibitor; GuideToPharmacology, TEND, TdgClinicalTrial
- TRPM4 (transient receptor potential cation channel subfamily M member 4): blocker; GuideToPharmacology

Compound: MECLOFENAMATE
